Organism: Homo sapiens
Source: Harmonizome
Sets of proteins targeted by drugs by data aggregation

## HDM2 INHIBITOR MK-8242
Genes: MDM2, TP53

## VELAGLUCERASE ALFA
Genes: GBA1

## PHI-101
Genes: FLT3

## MEGESTROL
A 3-oxo Delta(4)-steroid that is pregna-4,6-diene-3,20-dione substituted by a hydroxy group at position 17. (Chemical Entities of Biological Interest Ontology, CHEBI_6722)
Genes: PGR, ESR1

## COMPOUND 43 [PMID: 37812884]
Genes: KCNT2

## ICA-069673
Genes: KCNQ2

## CR2-FH FUSION PROTEIN TT30
Genes: CFH, CR2

## REMOXIPRIDE HYDROCHLORIDE
Genes: DRD2

## ANTAZOLINE PHOSPHATE
Genes: TAAR1, HRH1

## MOLINDONE HYDROCHLORIDE
Genes: HTR2A, DRD2

## (R)-INDOPROFEN
Genes: TP53

## POMAGLUMETAD METHIONIL ANHYDROUS
Genes: GRM3, GRM2

## ETHOSUXIMIDE
A dicarboximide that is pyrrolidine-2,5-dione in which the hydrogens at position 3 are substituted by one methyl and one ethyl group. An antiepileptic, it is used in the treatment of absence seizures and may be used for myoclonic seizures, but is ineffective against tonic-clonic seizures. (Chemical Entities of Biological Interest Ontology, CHEBI_4887)
Genes: CACNA1G, CACNA1I, CACNA1H, SCN1A

## ABT-288
Genes: HRH3

## NOMEGESTROL ACETATE
Genes: PGR, ESR1

## DIPHTHERIA TOXIN
Genes: PLAUR

## L-783483
Genes: NR1H2, NR1H3, PPARD, PPARG

## HSP90 INHIBITOR
Genes: ERBB2

## BENZTROPINE MESYLATE
Genes: CHRM1, KCNH2

## TEZACAFTOR AND IVACAFTOR
Genes: CFTR

## APLINDORE FUMARATE
Genes: DRD2

## TIP39
Genes: PTH2R, PTH1R

## [3H]RESOLVIN E1
Genes: CMKLR1

## SAPROPTERIN
Genes: PAH, TH, TPH1, NOS3

## ENPP1 INHIBITOR 27
Genes: ENPP1

## COMPOUND 11 [PMID: 35653642]
Genes: JAK2

## 2',3'-DIDEOXYADENOSINE TRIPHOSPHATE
Genes: P2RY1

## SAXAGLIPTIN HYDROCHLORIDE
Genes: DPP4

## DROFENINE HYDROCHLORIDE
Genes: CYP3A4

## COMPOUND 56 [PMID: 36136378]
Genes: MLKL


Collection: DGIdb Drug Targets 2026
